# Parkinson's disease 4

Organism: Mus musculus
Source: Alliance of Genome Resources disease annotations
Evidence codes: IEA electronic annotation; TAS traceable author statement

A late onset Parkinson disease that has material basis in heterozygous triplication of the SNCA gene, which encodes alpha-synuclein, on chromosome 4q22.

Associated genes (1):
- Snca (synuclein, alpha): implicated, TAS (Tg(Thy1-Snca)1S13Putt) PMID:21966373 | implicated via orthology, IEA based on SNCA (Hsa)

Identifier: DOID:0060895
Synonyms: autosomal dominant Lewy body Parkinson's disease 4; autosomal dominant Lewy body Parkinson disease 4; autosomal dominant Parkinson's disease 4; autosomal dominant Parkinson disease 4; PARK4
Parent terms: is a autosomal dominant disease; is a late onset Parkinson's disease; is a Lewy body dementia
